# PMC7457273-13148 2020 916 MOESM5 ESM.xlsx-co-down APOE4-N FUS-SYMBOL

Organism: Homo sapiens
Source: Enrichr library Rummagene signatures
Set type: gene sets mined from supplementary tables of open-access papers
Resource: https://rummagene.com/

Labelled down (177):
ABCD2, ACRV1, ADAD2, ADAMTS3, ADCYAP1, AHRR, AIPL1, AKAIN1, APOO, ARHGEF28, ARL9, BDNF, BHLHE22, C1QTNF9, C1QTNF9B, CA12, CACNA1F, CACNA2D1, CALB2, CALHM1, CAP2, CAPN8, CARTPT, CASQ1, CDCA5,
CDKN3, CEACAM21, CENPF, CFAP57, CGB1, CGB2, CGB3, CGB5, CGB7, CGB8, CHRM1, CILP2, CMKLR2, COL24A1, COL2A1, CPNE4, CRACDL, CRH, CRYGD, CRYM, CT55, CYP26B1, CYP2C18, CYP2C19, CYP2C9,
CYP4F3, DBH, DEFB135, DEPDC1, DMGDH, DRGX, EFCC1, EPDR1, ERFE, FCN1, FCN2, FIGNL2, FOXR1, FSTL5, GATD3, GCNT1, GDA, GDF10, GINS1, GJB6, GREM2, H2AC20, HBE1, HECW1, HHLA1,
HTR1D, HTR2A, IGFN1, IPCEF1, IQGAP3, KIF12, LAMP5, LHB, LMO7, LRRC2, LRRC3B, LRRC8E, LRTM2, LYPD6B, MAD2L1, MAS1, MDH1B, MDK, MESP2, MLIP, MOS, MRGPRX2, MRGPRX3, MSC, MYOG,
NCALD, NEK2, NEUROD1, NEUROD6, NEUROG2, NMU, NRN1, OLFM3, ORC6, OTOGL, OVOL2, PARM1, PAX7, PHYHIP, PI15, PIK3C2G, PITX3, PKD2L1, PLCH1, PLK4, PNOC, POC1A, PPEF1, PRSS35, PSMG1,
PTER, RAPSN, RASL11B, RASSF10, RBP2, RFPL1, RFPL2, RFPL3, RFPL4A, RFPL4AL1, RFX8, RGS20, RIIAD1, RMI2, RPH3A, RRM2, RTKN2, RUMY1, RUMY2, RUMY3, RUMY4, RXFP1, SAA4, SARDH, SEMA3A,
SH3RF2, SKA3, SLC17A6, SLC26A4, SLN, SMCO1, SNCG, SOSTDC1, SPA17, SPC24, STARD6, STRA6, SYNGR4, TAC3, TAFA1, TDRD9, TERT, THRB, TLL1, TPX2, TRIP13, TTC6, TWIST1, VEPH1, VSIG10L2,
WNT7B, ZWINT

Study: PMC7457273
